heterochromatin organization
Homo sapiens, Harmonizome dataset GO Biological Process Annotations 2025

Any process that results in the specification, formation or maintenance of the physical structure of eukaryotic heterochromatin, a compact and highly condensed form of chromatin. (Gene Ontology, GO_0070828)

Link: http://amigo.geneontology.org/amigo/term/GO:0070828
Set type: biological process
Association: gene-biological process associations from curated gene annotations
Measurement: association by literature curation

Genes (11):
- HP1BP3 (heterochromatin protein 1 binding protein 3)
- LOXL2 (lysyl oxidase like 2)
- MECOM (MDS1 and EVI1 complex locus)
- MTHFR (methylenetetrahydrofolate reductase)
- PRDM16 (PR/SET domain 16)
- SETD7 (SET domain containing 7, histone lysine methyltransferase)
- SETDB1 (SET domain bifurcated histone lysine methyltransferase 1)
- SETDB2 (SET domain bifurcated histone lysine methyltransferase 2)
- SNAI1 (snail family transcriptional repressor 1)
- TRIP12 (thyroid hormone receptor interactor 12)
- UBR5 (ubiquitin protein ligase E3 component n-recognin 5)
